clear cell acanthoma
Homo sapiens, Harmonizome dataset DISEASES Text-mining Gene-Disease Association Evidence Scores

Set type: disease
Association: gene-disease associations from automated text-mining of biomedical literature
Measurement: association by text-mining

Genes (13):
IVL, FGF10, HAVCR1, FGF7, KITLG, FLG, NGFR, CALM3, CALM2, CALM1, FGF1, CD68, IFNA1
